# Fabry disease

Organism: Homo sapiens
Source: Enrichr library Rare Diseases GeneRIF ARCHS4 Predictions
Set type: genes associated with a disease
Resource: https://www.ncbi.nlm.nih.gov/gene/about-generif

Genes (200):
ABCD1, ABHD12, ABTB2, ACP2, ACP5, ACSL1, ADORA2A, AMPD3, ANPEP, ANXA11, APH1A, ARHGAP31, ARHGEF10L, ARHGEF11, ATP13A3, B4GALT5, BCL3, C1QA, C1QC, C3AR1, CAPG, CCL2, CCR1, CCR5, CCRL2,
CD14, CD163, CD274, CD4, CD40, CD68, CD81, CEBPB, CH507-9B2.1, CHMP4B, CLCN7, CMKLR1, CREG1, CSF1R, CTSA, CTSB, CTSD, CTSH, CTSL, CTSZ, CXCL16, CXCL3, CYFIP1, CYP1B1, CYP27A1,
DHX58, DRAM1, EHD1, EMILIN2, ENG, FAM20C, FCGRT, FLVCR2, FOLR2, FOSL2, FPR3, FTH1, FTL, FUCA1, FURIN, GAA, GAK, GM2A, GNS, GPR84, GRAMD1A, GRINA, GRN, HELZ2, HEXB,
ICAM1, IER3, IFI30, IFNGR2, IL13RA1, IL1RN, IL27, INF2, IRAK2, LACTB, LAMP1, LGMN, LHFPL2, LILRB2, LILRB4, LILRB5, LRP1, LRP10, MAFG, MAN2B1, MAPKAPK2, METRNL, MGAT1, MGAT4B, MMP14,
MMP19, MMP9, MOB3C, MSC, MVP, MYO9B, NAGLU, NECTIN2, NFKB1, NFKB2, NFKBIE, NINJ1, NIPAL4, NPC2, NPL, NR1H3, NUCB1, OGFR, OSCAR, OSGIN1, PDGFB, PFKFB3, PI4K2A, PIK3R5, PILRA,
PIM3, PLA2G7, PLAUR, PLD3, PLEKHM2, PLEKHO2, PLXND1, PNPLA6, PPARD, PPP1R12C, PSAP, PTGS2, PTPN1, PXDC1, RAB20, RAB35, RAB5C, RAB7B, RAPGEF1, RASSF4, RELB, RNASE1, RNF19B, RP11-295K3.1, RXRA,
SBNO2, SDF4, SELENOP, SERPINB2, SIGLEC1, SIRPA, SLAMF7, SLC15A3, SLC2A6, SLC43A2, SLC49A3, SLCO2B1, SNX9, SOCS3, SOD2, SPHK1, SPSB1, SQOR, SQSTM1, SRC, SRXN1, STAB1, TFE3, TGOLN2, TICAM1,
TMBIM1, TMEM127, TMEM51, TMEM63B, TNF, TNFAIP2, TNFRSF14, TNFRSF1B, TNIP1, TNS3, TOM1, TPCN1, TPP1, TRAF1, TREM2, TRIM25, TRIP10, TSPAN4, TYMP, UNC93B1, USP12, VAC14, VSIG4, ZC3H12A, ZDHHC5
